Disease: ectodermal dysplasia and immune deficiency
Species: Rattus norvegicus
Database: Rat Genome Database disease ontology annotations
Description: An ectodermal dysplasia syndrome that is characterized by signs of ectodermal dysplasia (sparse hair, abnormal or missing teeth, decrease or absent sudation), typical facial features (protruding forehead, wrinkles under the eyes, characteristic periorbital hyperpigmentation), and immunodeficiency.
Identifier: DOID:0081077
Synonyms: Anhidrotic ectodermal dysplasia with immune deficiency; Ectodermal Dysplasia and Immunodeficiency; Ectodermal dysplasia, hypohidrotic, with immune deficiency; EDA-ID; HED-ID; Hypohidrotic Ectodermal Dysplasia, with Immune Deficiency
Parent terms: is a hypohidrotic ectodermal dysplasia; is a primary immunodeficiency disease
Child terms with annotated genes: ectodermal dysplasia and immunodeficiency 1 (1); ectodermal dysplasia and immunodeficiency 2 (1)
Evidence codes: ISO sequence orthology

Genes annotated directly (1):
- Ikbkg (inhibitor of nuclear factor kappa B kinase regulatory subunit gamma): ISO from CTD; ISO from ClinVar PMID:15229184

Further genes annotated to more specific terms (1):
- Nfkbia (NFKB inhibitor alpha)
